# SM3L.aap

Organism: Caenorhabditis elegans
Source: Alliance of Genome Resources curated wild-type expression

post-embryonic cell of pedigree SM3L.aap

Genes expressed here (1):
- dig-1 (Mesocentin): (Nematoda Life Stage, in situ reporter) PMID:16887823

Identifier: WBbt:0007339
Parent terms: is a post-embryonic cell
